photoreceptor cell development
Rattus norvegicus, Gene Ontology annotations

Development of a photoreceptor, a cell that responds to incident electromagnetic radiation, particularly visible light.

Identifier: GO:0042461
Synonyms: photoreceptor morphogenesis
Parent terms: is a neuron development; part of photoreceptor cell differentiation
Child terms with annotated genes: photoreceptor cell morphogenesis (8); photoreceptor cell outer segment organization (17); eye photoreceptor cell development (48)
Aspect: biological process
Evidence codes: IEA electronic annotation; ISO sequence orthology; ISS sequence or structural similarity

Genes annotated directly (4):
- Arl3 (ARF like GTPase 3): involved in, ISS; ISO
- Fam151b (family with sequence similarity 151, member B): involved in, ISO
- Rp1 (RP1, axonemal microtubule associated): involved in, IEA; ISO
- Rp1l1 (RP1 like 1): involved in, IEA; ISO

Further genes annotated to more specific terms (64):
Samd11, Dzank1, Mir124-3, Alms1, Th, Bhlhe23, Prph2, Rpgr, Mir124-1, Pdgfb, Nphp4, Bbs1, Rabl2, Gngt1, Pcare, Tulp1, Mir183, Ccdc66, Ift20, Nr2e3, Bbs4, Ift140, Nrl, Prdm1, Mir182,
Prkci, Grk1, Mfrp, Trpm1, Cdhr1, Cnga3, Dio3, Rom1, Crb2, Fscn2, Gnat2, Vegfa, Tmem216, Mir96, Crb1, Rdh13, Mir124-2, Thy1, Cfap418, Rbp3, Olfm3, Gnat1, Samd7, Ahi1, Nphp1,
Prcd, Cfh, Rorb, Pax6, Rpgrip1, Hcn1, Naglu, Mfsd2a, Ntrk2, Cngb1, Psen1, Pde6c, Cabp4, Tmem67
